phosphatidyl-N-methylethanolamine N-methyltransferase activity
Schizosaccharomyces pombe, Gene Ontology annotations

Catalysis of the reaction: S-adenosyl-L-methionine + phosphatidyl-N-methylethanolamine = S-adenosyl-L-homocysteine + phosphatidyl-N-dimethylethanolamine. Also catalyzes the transfer of a further methylgroup, producing phosphatidylcholine.

Identifier: GO:0000773
Synonyms: PLMT
Parent terms: is a N-methyltransferase activity; is a S-adenosylmethionine-dependent methyltransferase activity
Aspect: molecular function
Evidence codes: IBA biological aspect of ancestor; IEA electronic annotation; IMP mutant phenotype

Genes annotated directly (1):
- cho1 (phosphatidyl-N-dimethylethanolamine N-methyltransferase): enables, IMP PMID:9755189; IEA; IBA
